Compound: CHC
Species: Homo sapiens
Database: Probes & Drugs

Targets (8):
- CYP3A4 (cytochrome P450 family 3 subfamily A member 4): biochemical pActivity 4.5
- HPGD (15-hydroxyprostaglandin dehydrogenase): biochemical pActivity 4.55
- SLC16A7 (solute carrier family 16 member 7): cellular pActivity 4.62
- ALDH1A1 (aldehyde dehydrogenase 1 family member A1): biochemical pActivity 4.7
- GPR35 (G protein-coupled receptor 35): cellular pActivity 4.52
- SLC16A1 (solute carrier family 16 member 1): biochemical pActivity 4.0; cellular pActivity 7.06
- KDM4E (lysine demethylase 4E): biochemical pActivity 4.45
- SLC16A3 (solute carrier family 16 member 3): cellular pActivity 4.66
